cholesteatoma of middle ear
Caenorhabditis elegans, Alliance of Genome Resources disease annotations

A mass of KERATIN-producing squamous EPITHELIUM that resembles an inverted (suck-in) bag of skin in the MIDDLE EAR. It arises from the eardrum (TYMPANIC MEMBRANE) and grows into the MIDDLE EAR causing erosion of EAR OSSICLES and MASTOID that contains the INNER EAR.

Identifier: DOID:10964
Synonyms: aural cholesteatoma; aural cholesteatomas; cholesteatoma of middle ear and/or mastoid; cholesteatoma of middle ear and mastoid; cholesteatoma of the middle ear; epidermosis of ear
Parent terms: is a middle ear disease; is a cholesteatoma
Evidence codes: IEA electronic annotation

Associated genes (5):
- cki-2 (Cyclin-dependent kinase inhibitor domain-containing protein): marker via orthology, IEA based on CDKN1A (Hsa)
- hif-1 (Hypoxia-inducible factor 1;PAS domain-containing protein): marker via orthology, IEA based on HIF1A (Hsa)
- K03B8.6 (uncharacterized protein): marker via orthology, IEA based on MMP9 (Hsa)
- let-756 (Protein let-756): marker via orthology, IEA based on FGF2 (Hsa)
- zmp-5 (Peptidase metallopeptidase domain-containing protein): marker via orthology, IEA based on MMP1 (Hsa); IEA based on MMP2 (Hsa)
